Phenotype: Proportionate short stature
Species: Homo sapiens
Database: Human Phenotype Ontology gene annotations
Description: A kind of short stature in which different regions of the body are shortened to a comparable extent.
Identifier: HP:0003508
Synonyms: Proportionate small stature; Short stature, proportionate
Parent terms: is a Short stature
Child terms with annotated genes: Mild short stature (23); Severe short stature (105); Moderately short stature (6)

Genes with this phenotype in their diseases (39):
- ACAN (aggrecan): Spondyloepiphyseal dysplasia, Kimberley type (ORPHA:93283, very frequent); spondyloepiphyseal dysplasia, Kimberley type (OMIM:608361)
- ADAMTS10 (ADAM metallopeptidase with thrombospondin type 1 motif 10): Weill-Marchesani syndrome 1 (OMIM:277600)
- ARSL (arylsulfatase L): Brachytelephalangic chondrodysplasia punctata (ORPHA:79345, frequent)
- ATR (ATR checkpoint kinase): Seckel syndrome 1 (OMIM:210600)
- BRAF (B-Raf proto-oncogene, serine/threonine kinase): Craniopharyngioma (ORPHA:54595, occasional)
- CASK (calcium/calmodulin dependent serine protein kinase): X-linked intellectual disability, Najm type (ORPHA:163937, occasional)
- CHD6 (chromodomain helicase DNA binding protein 6): Hallermann-Streiff syndrome (ORPHA:2108, very frequent)
- COL10A1 (collagen type X alpha 1 chain): Schmid metaphyseal chondrodysplasia (OMIM:156500, 1/1)
- COL11A1 (collagen type XI alpha 1 chain): Stickler syndrome type 2 (OMIM:604841, 1/1)
- CTNNB1 (catenin beta 1): Craniopharyngioma (ORPHA:54595, occasional)
- CUL7 (cullin 7): 3M syndrome 1 (OMIM:273750, 1/1)
- DCC (DCC netrin 1 receptor): Horizontal gaze palsy with progressive scoliosis (ORPHA:2744, frequent)
- DNMT3A (DNA methyltransferase 3 alpha): Tatton-Brown-Rahman syndrome (ORPHA:404443, very rare)
- DONSON (DNA replication fork stabilization factor DONSON): Meier-Gorlin syndrome 10 (OMIM:621528, 1/1)
- DPP9 (dipeptidyl peptidase 9): hatipoglu immunodeficiency syndrome (OMIM:620331, 4/4)
- DRG1 (developmentally regulated GTP binding protein 1): Tan-Almurshedi syndrome (OMIM:620641, 4/4)
- FBN1 (fibrillin 1): Weill-Marchesani syndrome 2, dominant (OMIM:608328)
- HADH (hydroxyacyl-CoA dehydrogenase): Hyperinsulinism due to short chain 3-hydroxylacyl-CoA dehydrogenase deficiency (ORPHA:71212, very frequent)
- LRRC7 (leucine rich repeat containing 7): autosomal dominant intellectual developmental disorder 77 (OMIM:621415, 1/1)
- MIA3 (MIA SH3 domain ER export factor 3): odontochondrodysplasia 2 with hearing loss and diabetes (OMIM:619269, 4/4)
- NPR2 (natriuretic peptide receptor 2): short stature with nonspecific skeletal abnormalities 1 (OMIM:616255, 16/16)
- OTX2 (orthodenticle homeobox 2): syndromic microphthalmia type 5 (OMIM:610125, 1/1)
- PPP1R15B (protein phosphatase 1 regulatory subunit 15B): Primary microcephaly-mild intellectual disability-young-onset diabetes syndrome (ORPHA:391408, very frequent)
- PTBP1 (polypyrimidine tract binding protein 1): STAD syndrome (OMIM:621495, 7/7)
- ROBO3 (roundabout guidance receptor 3): Horizontal gaze palsy with progressive scoliosis (ORPHA:2744, frequent)
- SCNN1A (sodium channel epithelial 1 subunit alpha): Generalized pseudohypoaldosteronism type 1 (ORPHA:171876, occasional)
- SCNN1B (sodium channel epithelial 1 subunit beta): Generalized pseudohypoaldosteronism type 1 (ORPHA:171876, occasional)
- SCNN1G (sodium channel epithelial 1 subunit gamma): Generalized pseudohypoaldosteronism type 1 (ORPHA:171876, occasional)
- SDHA (succinate dehydrogenase complex flavoprotein subunit A): Isolated succinate-CoQ reductase deficiency (ORPHA:3208, frequent)
- SDHAF1 (succinate dehydrogenase complex assembly factor 1): Isolated succinate-CoQ reductase deficiency (ORPHA:3208, frequent)
- SDHB (succinate dehydrogenase complex iron sulfur subunit B): Isolated succinate-CoQ reductase deficiency (ORPHA:3208, frequent)
- SDHD (succinate dehydrogenase complex subunit D): Isolated succinate-CoQ reductase deficiency (ORPHA:3208, frequent)
- SGSM3 (small G protein signaling modulator 3): autosomal recessive intellectual developmental disorder 84 (OMIM:620401, 4/4)
- SLC13A1 (solute carrier family 13 member 1): hyposulfatemia with skeletal dysplasia (OMIM:621654, 2/2)
- SON (SON DNA and RNA binding protein): ZTTK syndrome (ORPHA:500150, frequent)
- TBCE (tubulin folding cofactor E): autosomal recessive Kenny-Caffey syndrome (OMIM:244460)
- TKT (transketolase): transketolase deficiency (OMIM:617044, 5/5); Transketolase deficiency (ORPHA:488618, very frequent)
- TRMT10A (tRNA methyltransferase 10A): Primary microcephaly-mild intellectual disability-young-onset diabetes syndrome (ORPHA:391408, very frequent)
- ZBTB18 (zinc finger and BTB domain containing 18): intellectual developmental disorder, autosomal dominant 22 (OMIM:612337, 1/1)

Further genes annotated to more specific terms (119):
AGO1, AMER1, ANTXR1, ANTXR2, ATP11A, B3GALT6, BRF1, CAMK2G, CANT1, CDC45, CDC6, CDT1, CENPT, CHST11, CKAP2L, COL1A1, COL2A1, COL9A2, COL9A3, COMP, COX7B, CPAP, CRIPT, CSGALNACT1, CTSA,
CYP19A1, DDRGK1, DHCR24, DLL3, DLX5, DOCK3, DVL1, DVL3, DYM, EPRS1, ERCC4, ERCC6, ERCC8, ESCO2, EVC, EVC2, FAM111A, FGD1, FGFR1, FGFR3, FLNB, FZD2, GH1, GHR, GHRHR,
GLB1, GMNN, GNPNAT1, GORAB, GUSB, HCCS, HHAT, HIVEP2, HOXD13, HSPA9, HSPG2, IDS, IGF1R, INPPL1, KAT6B, KDM6A, KIF11, KMT2D, LARP7, LBR, LTBP3, MAP3K7, MATN3, MBTPS2, MESP2,
NDUFB11, NIN, NSMCE2, OBSL1, ORC1, ORC4, ORC6, PCGF2, PCYT1A, PDE4D, PEX7, PIEZO2, PIK3R1, PNPLA6, POLE, PTCD3, PTDSS1, PTH1R, PYCR1, RECQL4, RMP64, RMRP, RNU4ATAC, RPL13, RTTN,
RUNX2, SALL4, SELENOI, SGMS2, SHOX, SIL1, SLC26A2, SLC39A13, SMAD4, SMARCA2, STAT5B, STRA6, TBX6, TCTN3, TRIP11, TRPV4, WNT5A, XYLT1, ZMYM3
